Organism: Homo sapiens
Source: ChEA3 tissue library, adipose
Content: genes co-expressed with the factor in samples of this tissue

Co-expressed genes (300):
ATN1, ZMIZ2, MBD6, PRKD2, TNS2, LIMS2, EHD2, SOX13, SYVN1, TBC1D17, MED15, CAMTA2, ADCY4, LENG8, HECTD3, PRR14, NRBP2, EGFL8, PPP1R13B, CRTC2, ROBO4, RBPMS, CBFA2T3, HSPB6, FHIP2B,
RERE, DGKZ, PKN3, ADGRL1, ARHGAP33, BCAM, NPIPA1, MLXIPL, PML, FOXP4, TNFSF12, TRIP10, FAM229A, POU6F1, SP2, CPLX1, PNPLA2, ZNF362, PDE4A, SH2D3C, FBRSL1, CTIF, SH2B1, SCARF1, NHERF2,
MAPK3, ARHGEF1, TESK1, DAB2IP, HSPA12B, NFIC, INF2, NEIL1, TAF1C, EPB41L1, AC255361.1, TRIM8, MTMR9LP, PITPNM2, MYH14, MLXIP, INPP5E, DOCK6, MZF1, GIGYF1, MYO15B, RBPMS2, ESAM, SORBS3, NPIPB3,
PLA2G6, ARHGAP17, BICRA, PNPLA7, PALM, USHBP1, EXD3, GABBR1, RASIP1, NPEPL1, SSBP3, TRARG1, RAB11B, SOD3, MYO1C, MLLT6, LIPE, ARAP3, EML3, DCST2, HNRNPUL1, PEAR1, PLVAP, LRP5, SRRM2,
TINAGL1, TSC2, NPIPB5, SFSWAP, SNRNP70, ARHGEF15, GDPD5, WASF2, TNFRSF14, LRCH4, TNK2, ALS2CL, MAP3K11, TMEM198B, CYB5R3, PHF2, ASPNAT, KANK3, SCN4A, GNG7, GGA3, EGFL7, JAG2, GIT1, NOTCH4,
LCAT, YJEFN3, CPNE2, ZBTB46, VIPR1, CRIP2, ZMIZ1, PER1, NSUN5P1, CLK2, RNPEPL1, PTPN18, CCDC92, SETD1B, CAPNS1, RGS11, NXF1, FAM193B, CD34, HGSNAT, SF1, CCM2L, LGI4, TMEM255B, RP11-231C14.4,
TCHP, CDH24, ADGRG1, SAP25, FADS3, TTLL3, JUP, HSF4, RAD9A, PLEKHG5, MGLL, ULK1, HDAC6, NATD1, RAPGEFL1, MUM1, EPHX1, TIE1, CDK11B, CDK11A, TSPAN18, UCKL1, IFFO1, GSE1, KIF26A,
TCF7L2, CROCC, PACS2, ADM5, MCF2L, CDK10, DNM2, RAPGEF3, CIZ1, RGL2, CRTC1, SLC26A10P, ANXA11, LY6G5B, KMT2B, SETD1A, PCDH1, SCAMP2, ZNF213, PACS1, SLC17A7, TMEM74B, TBCD, CDH5, NFIX,
KAT2A, RIPOR1, SH3GLB2, HDAC7, MAPT, PLA2G4B, GJA4, BAHCC1, GSTM2, MAN2C1, NPDC1, ANO8, SHANK3, DVL3, PPP1R3E, FRMD1, SIN3B, PHLDB1, RP11-274B21.4, ENGASE, INO80E, DENND4B, GNAI2, ZSCAN18, TLE2,
ACBD4, WBP2, PILRB, JMJD7-PLA2G4B, SERPING1, FRS3, MEF2D, ADRA2A, CHERP, NR1D1, ATXN2L, TLE5, CALCOCO1, TMEM259, SPNS2, KLHDC4, DMAP1, ATAT1, DLGAP4, CDC37, SEPTIN4, SKI, DUSP8, SH3GL1P3, REM1,
ARHGAP27, SEC31B, CNTFR, AVPR2, ANGPTL2, TMC6, PDGFB, CYGB, SYNPO, GPR4, GPRC5B, STK40, ATF6B, PI4KAP2, MAPRE3, RAPGEF1, ABCA3, GDPD3, POM121C, MINK1, APBB3, PIGZ, DLX5, HOOK2, PRKACA,
SEMA5B, PRR12, MMRN2, GALNT16, RXRA, CSNK1E, RNF208, RAMP2, TMEM94, RNPS1, PPIL2, VSIR, WASH6P, ECE1, STING1, C2CD4C, NSUN5P2, SCN4B, TMUB2, SDR39U1, PHF1, OXER1, CIMAP1B, PLXND1, NFYC

Transcription factor: TCF7L1 (transcription factor 7 like 1)
